Organism: Homo sapiens
Source: GeneSigDB
Tissue: Stomach
Study organism: Human
Platform: affy_U133Plus2
Source paper: PMID 17297461, Table21

Genes (60):
CLK1, TNFRSF10D, CGB7, WARS1, CTBP1, GADD45B, NR4A3, HSPA1A, TNN, HSPA9, BAG3, IFNB1, CSF1, IFI44, INHBE, HSPA1B, MDM2, MX1, BTG1, CIDEC, SFRP2, TSPAN5, HSPA5, DNAJA2, IL24,
GADD45A, TACSTD2, CCND1, IKBKG, CLU, EGFR, PPP1R15A, TNFRSF9, MET, RAD21, BST2, HSPA6, CD44, RP11-558N14.1, MMP7, IGFBP4, GAS2L1, TP53AIP1, MXD1, CXCL5, GRN, CD40, STAT1, DEDD2, BCL2L1,
TRIB3, SGPL1, PYCARD, CCN2, DDX11, TNFAIP3, VHL, IFITM1, TRIM14, JUN

Signature: Stomach_Nojima07_73genes
Table 2. Genes downregulated or upregulated by overexpression of SFRP2 in SNU638 cells Shown are genes related to Wnt signaling  apoptosis and cell growth and proliferation.
